microRNA set: GO0010172 embryonic body morphogenesis
Species: Homo sapiens
Database: miEAA, miRWalk GO mature

microRNAs (7):
- hsa-miR-18b-5p
- hsa-miR-132-3p
- hsa-miR-155-5p
- hsa-miR-335-5p
- hsa-miR-30a-5p
- hsa-miR-142-3p
- hsa-miR-484
